# Abnormal muscle fiber myotilin

Organism: Homo sapiens
Source: Human Phenotype Ontology gene annotations

A deviation from normal in the expression of myotilin in muscle tissue. Myotilin is a 57kDa cytoskeletal protein.

Genes with this phenotype in their diseases (1):
- MYOT (myotilin): Distal myotilinopathy (ORPHA:98911, very frequent)

Further genes annotated to more specific terms (1):
- SNUPN (snurportin 1)

Identifier: HP:0030226
Synonyms: Abnormal muscle fibre myotilin
Parent terms: is a Abnormal muscle fiber protein expression
Child terms with annotated genes: Accumulation of muscle fiber myotilin (1)
